microRNA set: ADAMTS10
Species: Homo sapiens
Database: miEAA, NPInter mature

microRNAs (8):
hsa-miR-3681-3p, hsa-miR-216a-3p, hsa-miR-27b-3p, hsa-miR-1914-3p, hsa-miR-27a-3p, hsa-miR-128-3p, hsa-miR-122-3p, hsa-miR-101-3p
